# East co-ordinate of home location at assessment 20074 raw

Organism: Homo sapiens
Source: Enrichr library UK Biobank GWAS v1
Set type: genes mapped to variants associated with a trait
Resource: https://www.ukbiobank.ac.uk/tag/gwas/

Genes (17):
ATE1 ATP5MC2 CNTN5 CRYBA1 DEPDC5 GJA3 HS6ST3 IL38 IRX4 MBOAT1 NPHP3 OGFRL1 PDE10A PLEKHA7 STXBP5 TCF7L2 ZFPM2
